Organism: Homo sapiens
Source: Human Phenotype Ontology gene annotations

Genes with this phenotype in their diseases (14):
- AIP (AHR interacting HSP90 co-chaperone): Acromegaly (ORPHA:963, frequent)
- ANTXR1 (ANTXR cell adhesion molecule 1): GAPO syndrome (ORPHA:2067, occasional)
- CDKN1C (cyclin dependent kinase inhibitor 1C): Silver-Russell syndrome due to a point mutation (ORPHA:397590, occasional)
- CYB5A (cytochrome b5 type A): 46,XY difference of sex development due to isolated 17,20-lyase deficiency (ORPHA:90796, very frequent)
- CYP17A1 (cytochrome P450 family 17 subfamily A member 1): 46,XY difference of sex development due to isolated 17,20-lyase deficiency (ORPHA:90796, very frequent)
- GPR101 (G protein-coupled receptor 101): Acromegaly (ORPHA:963, frequent)
- HMGA2 (high mobility group AT-hook 2): Silver-Russell syndrome due to a point mutation (ORPHA:397590, occasional)
- IGF2 (insulin like growth factor 2): Silver-Russell syndrome due to a point mutation (ORPHA:397590, occasional)
- LMNA (lamin A/C): Autosomal semi-dominant severe lipodystrophic laminopathy (ORPHA:280365, occasional); Familial partial lipodystrophy, Dunnigan type (ORPHA:2348, occasional)
- PHKA2 (phosphorylase kinase regulatory subunit alpha 2): Glycogen storage disease due to liver phosphorylase kinase deficiency (ORPHA:264580, occasional)
- PHKB (phosphorylase kinase regulatory subunit beta): Glycogen storage disease due to liver and muscle phosphorylase kinase deficiency (ORPHA:79240, occasional)
- PHKG2 (phosphorylase kinase catalytic subunit gamma 2): Glycogen storage disease due to liver phosphorylase kinase deficiency (ORPHA:264580, occasional)
- PLAG1 (PLAG1 zinc finger): Silver-Russell syndrome due to a point mutation (ORPHA:397590, occasional)
- PPARG (peroxisome proliferator activated receptor gamma): PPARG-related familial partial lipodystrophy (ORPHA:79083, occasional)

Phenotype: Dysmenorrhea
Pain during menstruation that interferes with daily activities.
Identifier: HP:0100607
Synonyms: Painful menstruation
Parent terms: is a Abnormality of the menstrual cycle; is a Pain
